GO term: ErbB-4 class receptor binding
Species: Mus musculus
Database: Gene Ontology annotations
Description: Binding to the protein-tyrosine kinase receptor ErbB-4/HER4.
Identifier: GO:1990631
Synonyms: HER4 receptor binding
Parent terms: is a signaling receptor binding
Aspect: molecular function
Evidence codes: ISO sequence orthology

Genes annotated directly (2):
- Nrg2 (neuregulin 2): enables, ISO (has input Erbb4; directly positively regulates GABA receptor binding) PMID:24218551
- Nucleolin (nucleolin multifunctional protein): enables, ISO
